# neurotoxicity

Organism: Rattus norvegicus
Source: Rat Genome Database disease ontology annotations
Evidence codes: IEP expression pattern

This disease state involves injury to the central or peripheral nervous system or damage to its function. This damage can include stroke, multiple sclerosis, encephalopathy, dementia, Alzheimer's disease, amnesia, dyskinesia, Parkinson's disease, tremor, convulsions and Guillain Barre syndrome.

Genes annotated directly (4):
- Mbp (myelin basic protein): treatment, IEP PMID:33166664
- Mog (myelin oligodendrocyte glycoprotein): treatment, IEP PMID:33166664
- Myrf (myelin regulatory factor): treatment, IEP PMID:33166664
- Plp1 (proteolipid protein 1): treatment, IEP PMID:33166664

Identifier: DOID:9007553
Parent terms: is a Drug-Related Side Effects and Adverse Reactions
